Organism: Macaca mulatta
Source: Gene Ontology annotations
Aspect: biological process
Evidence codes: IEA electronic annotation

Genes annotated directly: involved in, IEA (4):
CTF1, CSRP3, HTR2B, TTN

Further genes annotated to more specific terms (1):
- KLF15 (KLF transcription factor 15)

GO term: cardiac muscle hypertrophy
The enlargement or overgrowth of all or part of the heart muscle due to an increase in size of cardiac muscle cells without cell division.
Identifier: GO:0003300
Parent terms: is a striated muscle hypertrophy
Child terms with annotated genes: cardiac muscle hypertrophy in response to stress (1)
